Pilarowski-Bjornsson syndrome
Drosophila melanogaster, Alliance of Genome Resources disease annotations

An autosomal dominant intellectual developmental disorder characterized by delayed development, impaired intellectual development, speech apraxia, and mild dysmorphic features that has material basis in heterozygous mutation in the CHD1 gene on chromosome 5q.

Identifier: DOID:0070757
Synonyms: CHD1-RELATED CONDITION; developmental delay and speech apraxia with or without seizures; PILBOS
Parent terms: is a autosomal dominant intellectual developmental disorder; is a syndrome
Evidence codes: IEA electronic annotation

Associated genes (1):
- Chd1 (Chromodomain-helicase-DNA-binding protein 1): implicated via orthology, IEA based on CHD1 (Hsa)
